# positive regulation of apoptotic process (GO:0043065)

Organism: Sus scrofa
Source: miEAA, GO Annotations mature

microRNAs (1):
- ssc-miR-92a
